# HAP5 (Hap5p)

Organism: Saccharomyces cerevisiae
Source: TFLink, small- and large-scale evidence

Targets (386):
CHO1, UPS2, SWA2, ABF2, YBT1, MSH5, SDL1, ADE12, GUT2, FAS1, TBF1, BDF1, CYB2, SVL3, ATG33, DEP1, RPN14, CTK1, RPL8A, PRX1, RNR3, TGL5, GCD1, FRS1, SLH1,
ATP1, MSN4, RPL4A, CTF19, CYS4, TYE7, SEC1, RAD28, RPP0, PTC5, RDL1, ECM13, PIR1, PIR3, ADH7, MTC3, SFH1, RNR4, GLN1, PHO12, FIT2, FEX2, HMS2, COX4, YBP1,
CAF40, NEM1, NOP2, INH1, DEF1, ECM38, ROY1, POP7, LOT6, TYW1, BFR2, CDC24, RMD6, IME1, FEN2, RPM2, ISF1, HEM3, RPL29, VPS74, TIP20, MMS21, CYS3, CTS1, PDR11,
MDL2, TYS1, HOS3, SEC66, COX12, SPS2, THR1, ZRT1, SCT1, GLN3, DSE2, CBF2, ISA1, ADE17, TPO1, LAM6, PGA2, EFT1, QCR7, INN1, PSR1, GIS1, KES1, YKU70, ITT1,
PEX5, COX7, ATG12, NPL3, MSC3, SUN4, SFH5, OLA1, SEN2, RTS1, CAT2, RMD1, ADE13, ATP17, AVT2, RRG7, SSH1, EGT2, ERG28, MF(ALPHA)1, TEL2, SLP1, MIX14, JEN1, ASN1,
FIT3, DIG1, RPL36A, SLI1, ESF2, PUT3, GCD11, SPO21, HSP104, MRP4, RPS10B, THI11, MDM10, HOR7, SRV2, HSC82, SOD2, CPT1, MSN2, DDI3, HLR1, PTA1, RIP1, RPL31A, SMK1,
YCH1, LDB19, SIS2, RSM28, LPP1, RBL2, PSR2, PES4, VPS17, NAM2, SDS23, QCR10, ENO2, OXA1, ATP20, HIM1, GNA1, GAS4, YHB1, TDA4, EGD2, LYS4, PRP3, CIT1, GYL1,
PAC1, PTH1, IDP1, PRY2, ARG4, MDJ1, ALG14, ATP14, STE2, OSH7, INO1, VAM3, MEK1, CYT1, LEU1, MSA1, BAR1, SLM1, NOP1, PGK1, TIP1, GUP2, DSF2, ATP5, MIR1,
RPS30B, ATO3, BNA2, FUS1, TDA7, AAT1, PUB1, ADE3, GDH1, DSE1, ISD11, MET17, SCW11, BDF2, MUP3, HOL1, YNG1, CCC1, HUG1, RPL8B, ATP15, ATP2, SED1, RKM1, THI12,
HEM1, ARA2, SIP5, MCK1, RPC82, COX8, RPL41A, MNP1, UFO1, RPL4B, RPA34, EAR1, AGA2, KRE6, THI21, COX5A, GAS3, ADE5, COX9, COX13, GRX4, PEX32, HEK2, PDC1, POL3,
FRQ1, SMF2, BNA4, QCR8, RPL42A, ERR3, ARG2, ITC1, RAP1, GYP8, SAG1, STE3, GCR2, RPS1B, SAC3, DIA4, ISU2, RIB5, ADE4, MDM31, IDP3, ACA1, AGA1, YRF1-5, NUP42,
SHM2, CYC1, MFA1, ICY1, BNA1, OCT1, DIC1, PLB2, TEF4, EAF6, TIS11, VPS33, SMF3, KGD1, SAM1, BAT1, ERR1, MSL1, GPX2, KGD2, CST6, VTC3, SSA2, CSN9, STE6,
APE1, YRF1-6, ERR2, UBI4, SOR1, CRZ1, RIF1, TSA2, CAR2, CRN1, ZUO1, NDI1, ERV29, SKN1, NSE5, SPC3, ATP3, CPA1, NMA1, NRD1, YCK1, PGI1, ROD1, TKL1, PAT1,
ENO1, ATP7, ARN2, NAB6, ALG7, TEF1, RNR2, HSP82, YPQ1, COR1, YRF1-1, ARG1, TIM50, NAB3, BOP2, NUP2, FUB1, QCR9, ERG26, PCL1, ECM15, RPS6A, PXA1, HMLALPHA1, ERG13,
YAT1, NDD1, SWC3, OAC1, ECM4, ADE16, VPS3, GAS2, SCD5, LYS14, RRT12, GPI19, MEP1, ALG8, RPL1B, PFK27, IXR1, LAS17, HES1, MF(ALPHA)2, IOC4, RPS27B, PET9, PXA2, PPH3,
DLD1, QCR2, LEU2, ORM2, ATF1, COX6, CHS2, BUL2, MATALPHA1, SDH1, PPQ1
